Disease: distal myopathy 1
Species: Homo sapiens
Database: Alliance of Genome Resources disease annotations
Description: A distal myopathy that is characterized by autosomal dominant inheritance that has material basis in mutation in the MYH7 gene on chromosome 14q11.2.
Identifier: DOID:0070197
Synonyms: distal 1 myopathies; distal myopathy type 1; Gowers disease; Laing distal myopathy; Laing early-onset distal myopathy; MPD1
Parent terms: is a autosomal dominant disease; is a distal myopathy
Evidence codes: IAGP association of genotype and phenotype

Associated genes (1):
- MYH7 (myosin heavy chain 7): implicated, IAGP
